Organism: Canis lupus familiaris
Source: Gene Ontology annotations
Aspect: cellular component
Evidence codes: IBA biological aspect of ancestor; IEA electronic annotation

Genes annotated directly (4):
- POLE4: part of, IBA; IEA
- POLE2: part of, IEA; IBA
- POLE3: part of, IEA
- POLE: part of, IEA; IBA

GO term: epsilon DNA polymerase complex
A heterotetrameric DNA polymerase complex that catalyzes processive DNA synthesis in the absence of PCNA, but is further stimulated in the presence of PCNA. The complex contains a large catalytic subunit and three small subunits, and is best characterized in Saccharomyces, in which the subunits are named Pol2p, Dpb2p, Dpb3p, and Dpb4p. Some evidence suggests that DNA polymerase epsilon is the leading strand polymerase; it is also involved in nucleotide-excision repair and mismatch repair.
Identifier: GO:0008622
Synonyms: DNA polymerase epsilon complex
Parent terms: is a DNA polymerase complex; is a nuclear protein-containing complex; part of nuclear chromosome
